# glycosylphosphatidylinositol-N-acetylglucosaminyltransferase (GPI-GnT) complex

Organism: Schizosaccharomyces pombe
Source: Gene Ontology annotations
Aspect: cellular component
Evidence codes: IBA biological aspect of ancestor; IEA electronic annotation; ISO sequence orthology; NAS non-traceable author statement

An enzyme complex that catalyzes the transfer of GlcNAc from UDP-GlcNAc to an acceptor phosphatidylinositol, the first step in the production of GPI anchors for cell surface proteins. The complex contains PIG-A, PIG-C, PIG-H, PIG-Q, PIG-P, and DPM2 in human, and Eri1p, Gpi1p, Gpi2p, Gpi15p, Gpi19p, and Spt14p in budding yeast.

Genes annotated directly (6):
- gpi1 (phosphatidylinositol N-acetylglucosaminyltransferase): part of, NAS PMID:26474840; ISO
- gpi15 (pig-H family GPI synthesis protein): part of, NAS PMID:26474840; IEA; IBA
- gpi2 (pig-C family GPI synthesis protein): part of, NAS PMID:26474840; IBA
- gpi3 (pig-A family phosphatidylinositol N-acetylglucosaminyltransferase subunit Gpi3): part of, NAS PMID:26474840; IEA; IBA
- mug84 (pig-P phosphatidylinositol N-acetylglucosaminyltransferase subunit): part of, NAS PMID:26474840; ISO
- SPOM_SPAC227.19C (uncharacterized protein): part of, NAS PMID:26474840; ISO

Identifier: GO:0000506
Synonyms: GPI-GlcNAc transferase complex; GPI-GnT complex; GPI-N-acetylglucosaminyltransferase complex
Parent terms: is a membrane protein complex; is a endoplasmic reticulum protein-containing complex; is a transferase complex; part of endoplasmic reticulum membrane
